Gene set: transcriptional repressor activity, RNA polymerase II transcription factor binding (GO:0001191)
Species: Caenorhabditis elegans
Database: WormEnrichr library Coexpression Predicted GO Molecular Function 2018
Set type: genes predicted for the term from their co-expression with genes already linked to it

Genes (82):
- alg-2 (Protein argonaute-1)
- ani-1 (Anillin-like protein 1)
- asd-1 (RRM domain-containing protein)
- cam-1 (Tyrosine-protein kinase receptor cam-1)
- cbp-1 (Protein cbp-1)
- cdc-14 (Tyrosine-protein phosphatase cdc-14)
- cdc-25.2 (M-phase inducer phosphatase;M-phase inducer phosphatase cdc-25.2)
- cdl-1 (Histone RNA hairpin-binding protein)
- ced-9 (Apoptosis regulator ced-9)
- ceh-44 (Homeobox protein cut-like ceh-44)
- chd-3 (Chromodomain-helicase-DNA-binding protein 3 homolog)
- cht-1 (putative endochitinase)
- cpt-1 (carnitine O-palmitoyltransferase)
- csk-1 (Serine-threonine/tyrosine-protein kinase catalytic domain-containing protein;Tyrosine-protein kinase csk-1)
- daf-15 (Raptor N-terminal CASPase-like domain-containing protein)
- daf-19 (RFX-like transcription factor daf-19)
- daf-3 (Smad protein daf-3)
- dlg-1 (Disks large homolog 1)
- dpy-27 (Chromosome condensation protein dpy-27)
- ebax-1 (SWIM-type domain-containing protein)
- efn-4 (Ephrin-4)
- egl-27 (Egg-laying defective protein 27;GATA-type domain-containing protein)
- epg-7 (Autophagy-related protein 11 C-terminal domain-containing protein)
- gei-17 (E3 SUMO-protein ligase gei-17)
- gex-2 (Cytoplasmic FMR1-interacting protein homolog)
- gsp-2 (Serine/threonine-protein phosphatase PP1-beta)
- him-1 (Structural maintenance of chromosomes protein 1)
- hmp-1 (Alpha-catenin-like protein hmp-1;Vinculin)
- hmp-2 (Armadillo/beta-catenin-like repeat protein;Beta-catenin-like protein hmp-2)
- hst-3.2 (Sulfotransferase domain-containing protein)
- htz-1 (Histone H2A.V)
- inx-3 (Innexin-3)
- jmjd-2 (Lysine-specific demethylase 4)
- lat-1 (Latrophilin-like protein 1)
- ldb-1 (LIM domain-binding protein 1;LIM interaction domain-containing protein)
- let-418 (Protein let-418)
- let-526 (ARID domain-containing protein)
- lgl-1 (Lethal giant larvae homologue 2 domain-containing protein)
- lrk-1 (Leucine-rich repeat serine/threonine-protein kinase 1)
- lsy-12 (Histone acetyltransferase lsy-12)
- madd-2 (E3 ubiquitin-protein ligase TRIM9)
- magi-1 (Guanylate kinase;Membrane-associated guanylate kinase, WW and PDZ domain-containing protein 2;PDZ domain-containing protein)
- mbk-2 (Dual specificity tyrosine-phosphorylation-regulated kinase mbk-2)
- mel-11 (cGMP-dependent protein kinase interacting domain-containing protein)
- mep-1 (MOG interacting and ectopic P-granules protein 1)
- myrf-2 (Myelin regulatory factor homolog 2, N-terminal)
- nono-1 (NOPS domain-containing protein;RRM domain-containing protein)
- nsy-1 (Mitogen-activated protein kinase kinase kinase nsy-1;mitogen-activated protein kinase kinase kinase)
- ogt-1 (UDP-N-acetylglucosamine--peptide N-acetylglucosaminyltransferase;protein O-GlcNAc transferase)
- pbrm-1 (Bromo domain-containing protein;HMG box domain-containing protein)
- peli-1 (Protein pellino)
- pha-4 (Defective pharyngeal development protein 4)
- pkn-1 (protein kinase C)
- plx-1 (Sema domain-containing protein)
- prp-8 (Pre-mRNA-splicing factor 8 homolog)
- ptp-3 (Tyrosine-protein phosphatase Lar-like;protein-tyrosine-phosphatase)
- R09E10.5 (uncharacterized protein)
- rbr-2 (Lysine-specific demethylase rbr-2)
- rgr-1 (Mediator of RNA polymerase II transcription subunit 14)
- rpm-1 (E3 ubiquitin-protein ligase rpm-1)
- sam-10 (Single-stranded DNA-binding protein homolog sam-10)
- sdc-3 (Zinc finger protein sdc-3)
- set-16 (PHD-type domain-containing protein)
- sli-1 (E3 ubiquitin-protein ligase CBL)
- snx-27 (Sorting nexin-27)
- sop-2 (Polycomb protein sop-2;SAM domain-containing protein)
- sor-1 (Sop-2-related protein 1)
- src-1 (Tyrosine protein-kinase src-1)
- srgp-1 (Rho-GAP domain-containing protein)
- ssl-1 (Helicase ssl-1)
- sup-26 (RRM domain-containing protein)
- syd-2 (Liprin-alpha)
- taf-1 (Bromo domain-containing protein;Transcription initiation factor TFIID subunit 1)
- tbc-13 (TBC1 domain family member 13)
- tlk-1 (Protein kinase domain-containing protein;Serine/threonine-protein kinase tousled-like 1)
- trr-1 (Transcription-associated protein 1)
- unc-71 (Disintegrin and metalloproteinase domain-containing protein unc-71)
- unc-73 (CRAL-TRIO domain-containing protein;DH domain-containing protein;Rho guanine nucleotide exchange factor 26;Triple functional domain protein)
- vab-1 (Ephrin receptor 1)
- vab-15 (Homeobox protein vab-15)
- wnk-1 (Serine/threonine-protein kinase WNK)
- zfp-1 (Zinc finger protein zfp-1)
